Disease: Stickler syndrome type 2
Species: Homo sapiens
Database: GenCC gene-disease validity submissions
Identifier: MONDO:0011493

Genes (2):
- COL11A1 (collagen type XI alpha 1 chain): strong (autosomal dominant, Genomics England PanelApp) PMID:10573014 PMID:20513134; strong (autosomal recessive, Genomics England PanelApp) PMID:10573014 PMID:20513134; supportive (autosomal dominant, Orphanet); definitive (autosomal dominant, G2P) PMID:8872475 PMID:9529347
- BMP4 (bone morphogenetic protein 4): supportive (autosomal dominant, Orphanet) PMID:30568244
